microRNA set: Slc31a1
Species: Mus musculus
Database: miEAA, NPInter mature

microRNAs (22):
mmu-miR-1198-5p, mmu-miR-185-5p, mmu-miR-186-3p, mmu-miR-218-1-3p, mmu-miR-290a-3p, mmu-miR-291b-3p, mmu-miR-292a-3p, mmu-miR-345-3p, mmu-miR-3470b, mmu-miR-3473a, mmu-miR-3474, mmu-miR-378a-3p, mmu-miR-382-3p, mmu-miR-466f-3p, mmu-miR-466i-3p, mmu-miR-467a-3p, mmu-miR-490-3p, mmu-miR-499-5p, mmu-miR-501-3p, mmu-miR-674-3p, mmu-miR-741-3p, mmu-miR-882
